microRNA set: Brain Diseases
Species: Homo sapiens
Database: miEAA, miRWalk Diseases mature

microRNAs (1):
- hsa-miR-107
